RND1
Homo sapiens, Harmonizome dataset Pathway Commons Protein-Protein Interactions

Rho family GTPase 1. This gene encodes a protein that belongs to the Rho GTPase family. Members of this family regulate the organization of the actin cytoskeleton in response to extracellular growth factors. A similar protein in rat interacts with a microtubule regulator to control axon extension. [provided by RefSeq, Apr 2014] (NCBI Entrez Gene Database, 27289)

Link: http://www.ncbi.nlm.nih.gov/gene/27289
Set type: interacting protein
Association: protein-protein associations from low-throughput or high-throughput protein-protein interaction data
Measurement: association by data aggregation

Genes (22):
- FRS3 (fibroblast growth factor receptor substrate 3)
- ARHGAP5 (Rho GTPase activating protein 5)
- FRS2 (fibroblast growth factor receptor substrate 2)
- PLEKHG5 (pleckstrin homology and RhoGEF domain containing G5)
- RRAS (RAS related)
- CREB3L2 (cAMP responsive element binding protein 3 like 2)
- PLXNB1 (plexin B1)
- RHOB (ras homolog family member B)
- RHOA (ras homolog family member A)
- ARHGAP26 (Rho GTPase activating protein 26)
- PDE6D (phosphodiesterase 6D)
- ZNF212 (zinc finger protein 212)
- UBXN11 (UBX domain protein 11)
- PLXNA1 (plexin A1)
- ARHGAP35 (Rho GTPase activating protein 35)
- PSMB5 (proteasome 20S subunit beta 5)
- ID3 (inhibitor of DNA binding 3)
- PLXNB2 (plexin B2)
- RGS14 (regulator of G protein signaling 14)
- RHOC (ras homolog family member C)
- GRB7 (growth factor receptor bound protein 7)
- ARHGAP10 (Rho GTPase activating protein 10)
